Intestinal stem cell, Duodenum
Homo sapiens, CellMarker 2.0

Cell Ontology: CL:0000034
Papers: Mapping development of the human intestinal niche at single cell resolution. Cell stem cell 2020 (PMID 33278341)
Tissue: Duodenum
Condition: normal

Marker genes (1):
- OLFM4 (olfactomedin 4): experiment (PMID 33278341)
